# resistance to chemicals: decreased (streptonigrin)

Organism: Saccharomyces cerevisiae S288C
Source: Saccharomyces Genome Database phenotype annotations

Genes whose perturbation gives this phenotype (1):
- MMT1 (Mmt1p): overexpression, classical genetics PMID:9353309

Parent terms: is a resistance to chemicals: decreased
